# Neuroendocrine cell hyperplasia of infancy

Organism: Homo sapiens
Source: DisGeNET, all sources
Class: Disease or Syndrome

Score 0.3 or more (1):
NKX2-1

Score below 0.1, mostly text-mined (6):
ABCA3, TTF1, CEL, SFTPC, SLC27A5, PARP9

UMLS: C3161105
